microRNA: mmu-let-7b-5p (part 1 of 2)
Species: Mus musculus
Database: DIANA-TarBase v9

Targets supported by HITS-CLIP (6904):
0610030E20Rik, 1110002E22Rik, 1110059G10Rik, 1500009L16Rik, 1600012H06Rik, 1600014C10Rik, 1700025G04Rik, 1810030O07Rik, 1810055G02Rik, 2310002L09Rik, 2310022A10Rik, 2310022B05Rik, 2310030G06Rik, 2310061I04Rik, 2510009E07Rik, 2510039O18Rik, 2610008E11Rik, 2610021A01Rik, 2700049A03Rik, 2810459M11Rik, 2900026A02Rik, 3425401B19Rik, 4833420G17Rik, 4833439L19Rik, 4921524J17Rik,
4930453N24Rik, 4930503L19Rik, 4930523C07Rik, 6030458C11Rik, 6430548M08Rik, 6430571L13Rik, 9430015G10Rik, 9530068E07Rik, 9930012K11Rik, 9930111J21Rik1, A130010J15Rik, A1cf, A530016L24Rik, A930004D18Rik, Aaas, Aacs, Aadac, Aadat, Aagab, Aak1, Aamp, Aar2, Aars1, Aass, Abat,
Abca1, Abca2, Abca3, Abca5, Abca6, Abca7, Abcb10, Abcb11, Abcb4, Abcb7, Abcb8, Abcb9, Abcc1, Abcc10, Abcc2, Abcc5, Abcc6, Abcc8, Abcd1, Abcd3, Abcd4, Abce1, Abcf1, Abcf2, Abcf3,
Abcg1, Abcg3, Abcg8, Abhd12, Abhd13, Abhd14b, Abhd15, Abhd17b, Abhd2, Abi1, Abi2, Abi3, Abl1, Abl2, Ablim1, Abr, Abra, Abraxas2, Abtb1, Abtb2, AC115631.1, Acaa1b, Acaa2, Acacb, Acad11,
Acad8, Acad9, Acadl, Acads, Acadvl, Acap1, Acap2, Acap3, Acat1, Acbd3, Acbd5, Acer2, Acer3, Acin1, Ackr4, Acly, Acnat1, Acnat2, Aco1, Aco2, Acot11, Acot12, Acot13, Acot7, Acox1,
Acox2, Acp2, Acp5, Acp6, Acsl1, Acsl4, Acsl5, Acsm1, Acsm3, Acss1, Acss2, Actb, Actg2, Actn1, Actn4, Actr10, Actr1a, Actr1b, Actr2, Actr8, Acvr1b, Acvr1c, Acvr2a, Acvr2b, Acy3,
Adam15, Adam17, Adam19, Adam1a, Adam9, Adamts15, Adamts6, Adamts7, Adamtsl3, Adamtsl4, Adap2, Adar, Adarb1, Adck1, Adcy1, Adcy5, Adcy6, Adcy7, Add1, Add2, Add3, Adgra2, Adgra3, Adgre1, Adgrf5,
Adgrg1, Adgrl1, Adgrl2, Adgrl4, Adh1, Adh4, Adhfe1, Adi1, Adipor1, Adipor2, Adk, Adnp, Adnp2, Ado, Adora1, Adora2a, Adora2b, Adprhl1, Adprm, Adra1b, Adra2a, Adrb1, Adrb2, Adrb3, Adsl,
Adss1, Adss2, Adtrp, Aebp2, Afap1, Afap1l1, Afdn, Aff1, Aff2, Aff4, Afg2a, Afg3l1, Afg3l2, Afmid, Aftph, Aga, Agap1, Agap2, Agbl5, Agfg1, Agfg2, Aggf1, Agk, Agl, Agmat,
Agmo, Ago1, Ago3, Ago4, Agpat3, Agpat4, Agpat5, Agps, Agrn, Agt, Agtpbp1, Agtrap, Agxt2, Ahctf1, Ahcyl1, Ahcyl2, Ahdc1, Ahi1, Ahnak, Ahr, Ahsa1, Ahsg, AI593442, AI597479, AI837181,
Aifm1, Aip, Ajm1, Ajuba, Ak1, Ak2, Ak3, Ak4, Ak6, Akap1, Akap11, Akap12, Akap13, Akap6, Akap7, Akap8, Akap9, Akna, Akr1a1, Akr1b10, Akr7a5, Akt1s1, Akt2, Akt3, Alad,
Alas1, Alas2, Alb, Alcam, Aldh16a1, Aldh1a1, Aldh1a7, Aldh1b1, Aldh1l1, Aldh2, Aldh4a1, Aldh6a1, Aldh7a1, Aldh8a1, Aldoa, Aldoart1, Aldoart2, Aldoc, Alg1, Alg10, Alg11, Alg14, Alg3, Alg8, Alkbh4,
Alkbh5, Alkbh6, Alkbh7, Alkbh8, Alms1, Alox5ap, Alpk1, Alpk2, Als2, Alyref, Ambp, Ambra1, Amdhd1, Amer1, Amfr, Ammecr1, Amot, Amotl1, Amotl2, Ampd2, Ampd3, Amt, Amz2, Anapc1, Anapc11,
Anapc2, Anapc4, Anapc7, Angel2, Angptl2, Angptl4, Angptl6, Ank, Ank2, Ank3, Ankfy1, Ankhd1, Ankib1, Ankmy2, Ankra2, Ankrd10, Ankrd11, Ankrd13c, Ankrd17, Ankrd27, Ankrd28, Ankrd37, Ankrd40, Ankrd44, Ankrd50,
Ankrd52, Anks1, Ankzf1, Anln, Ano10, Ano6, Ano8, Anp32a, Anpep, Anxa1, Anxa11, Anxa2, Anxa4, Anxa5, Anxa7, Aoc3, Aox1, Aox3, Ap1ar, Ap1b1, Ap1g1, Ap1m1, Ap1s2, Ap2a1, Ap2a2,
Ap2b1, Ap3b1, Ap3d1, Ap3m1, Ap4b1, Ap4e1, Ap5b1, Ap5z1, Apaf1, Apba1, Apbb2, Apbb3, Apc, Apc2, Apcdd1, Apeh, Apex1, Apex2, Api5, Apip, Aplp2, Apoa2, Apoa5, Apob, Apobec2,
Apobec3, Apobr, Apoc1, Apoc2l, Apoc3, Apoe, Apof, Apol7a, Apom, Apool, Appbp2, Appl1, Appl2, Aprt, Aqp1, Aqp11, Aqp4, Aqp9, Aqr, Ar, Arap1, Arap3, Arb2a, Arc, Arel1,
Arf2, Arf3, Arf4, Arf5, Arf6, Arfgap1, Arfgef1, Arfgef2, Arfgef3, Arfip2, Arg1, Arhgap1, Arhgap11a, Arhgap12, Arhgap15, Arhgap17, Arhgap20, Arhgap21, Arhgap23, Arhgap26, Arhgap31, Arhgap32, Arhgap35, Arhgap39, Arhgap4,
Arhgap42, Arhgap45, Arhgap5, Arhgap9, Arhgef1, Arhgef10l, Arhgef11, Arhgef12, Arhgef15, Arhgef17, Arhgef2, Arhgef3, Arhgef39, Arhgef5, Arhgef6, Arhgef7, Arhgef9, Arid1a, Arid1b, Arid2, Arid3a, Arid3b, Arid4b, Arid5b, Arih1,
Arih2, Ark2c, Ark2n, Arl10, Arl13b, Arl14ep, Arl2, Arl3, Arl4d, Arl5b, Arl6ip1, Arl6ip5, Arl6ip6, Arl8a, Arln, Armc1, Armc8, Armcx5, Arnt, Arpc1a, Arpc2, Arpc3, Arpc4, Arpc5l, Arpp19,
Arrb1, Arrb2, Arrdc1, Arrdc3, Arrdc4, Arsa, Arsb, Arsg, Art1, Art3, Art4, Arvcf, Asah1, Asap1, Asb15, Asb2, Asb4, Asb6, Asb7, Asb8, Ascc2, Ascc3, Asf1a, Asf1b, Asgr2,
Ash1l, Asic1, Asl, Asns, Aspdh, Asph, Aspm, Aste1, Astn2, Asxl1, Asxl2, Atad1, Atad2, Atad2b, Atad3a, Atad5, Atcay, Ate1, Atf1, Atf2, Atf3, Atf6, Atf6b, Atf7, Atf7ip,
Atg10, Atg12, Atg14, Atg16l1, Atg2a, Atg4b, Atg4c, Atg4d, Atg7, Atic, Atl2, Atl3, Atm, Atn1, Atosa, Atosb, Atox1, Atp10a, Atp11a, Atp11c, Atp13a1, Atp13a3, Atp1a1, Atp1a2, Atp1a3,
Atp1b1, Atp1b2, Atp1b3, Atp2a2, Atp2a3, Atp2b1, Atp2b2, Atp2b3, Atp2b4, Atp2c1, Atp5f1a, Atp5f1b, Atp5f1c, Atp5f1d, Atp5f1e, Atp5mc3, Atp5mf, Atp5mj, Atp5pb, Atp5pd, Atp5po, Atp6v0a1, Atp6v0a2, Atp6v0b, Atp6v0d1,
Atp6v0e, Atp6v1a, Atp6v1b2, Atp6v1c1, Atp6v1d, Atp6v1e1, Atp6v1h, Atp7a, Atp7b, Atp8a1, Atp8a2, Atp8b2, Atp8b4, Atp9b, Atr, Atrn, Atrx, Atxn1, Atxn10, Atxn1l, Atxn2, Atxn2l, Atxn3, Atxn7, Atxn7l1,
Atxn7l2, Atxn7l3b, AU021092, AU022252, AU040320, Auh, Aup1, Aurkb, Aven, Avl9, Azgp1, Azin1, B230219D22Rik, B230307C23Rik, B2m, B3galnt1, B3galt1, B3galt2, B3galt4, B3gnt3, B4galnt1, B4galt1, B4galt5, B4galt6, B4galt7,
B4gat1, B9d1, B9d2, Babam2, Bacc1, Bace1, Bach1, Bach2, Bag1, Bag2, Bag3, Bag6, Bahcc1, Bahd1, Baiap2, Baiap2l1, Bak1, Bambi, Bap1, Bard1, Baz1a, Baz1b, Baz2a, Baz2b, Bbc3,
Bbip1, Bbox1, Bbs10, Bbs5, Bbx, BC005537, BC005561, BC034090, Bcam, Bcap29, Bcar1, Bcar3, Bcas2, Bcas3, Bcat1, Bcat2, Bcdin3d, Bche, Bckdha, Bcl11b, Bcl2, Bcl2a1d, Bcl2l1, Bcl2l11, Bcl2l13,
Bcl3, Bcl6, Bcl7a, Bcl7b, Bcl9, Bcl9l, Bclaf1, Bcor, Bcorl1, Bcr, Bdh1, Bdp1, Becn1, Best3, Bfar, Bgn, Bhlhe40, Bhlhe41, Bicc1, Bicd2, Bicra, Bicral, Birc3, Birc6, Bivm,
Bkgd, Blcap, Blm, Blmh, Bloc1s6, Bltp1, Bltp2, Bltp3b, Blvrb, Blzf1, Bmal1, Bmi1, Bmp2k, Bmp4, Bmpr1a, Bmpr2, Bms1, Bmyc, Bnip3, Bnip3l, Bola1, Borcs5, Borcs7, Bphl, Bpnt2,
Bptf, Braf, Brca1, Brca2, Brcc3, Brd1, Brd10, Brd2, Brd3, Brd4, Brd7, Brd8, Bri3bp, Brinp1, Brip1, Brix1, Brms1l, Brpf1, Brwd1, Brwd3, Bscl2, Bsdc1, Bsg, Bsn, Btaf1,
Btbd10, Btbd19, Btbd3, Btbd7, Btbd8, Btbd9, Btd, Btg1, Btg2, Btk, Btla, Btrc, Bub1, Bub1b, Bud13, Bud23, Bud31, Bysl, Bzw1, Bzw2, C030006K11Rik, C1galt1, C1galt1c1, C1qbp, C1qtnf9,
C1s1, C2cd2, C2cd2l, C2cd3, C2cd5, C3, C330018D20Rik, C3ar1, C5ar1, C6, C9, C9orf72, Ca2, Ca5a, Ca5b, Ca8, Cab39, Cab39l, Cabin1, Cacfd1, Cacna1a, Cacna1c, Cacna1d, Cacna2d1, Cacna2d3,
Cacnb2, Cacng4, Cactin, Cacul1, Cad, Cadm1, Cadm2, Cadm3, Calcoco1, Calcrl, Cald1, Calm1, Calm2, Calr, Calu, Caly, Camk1d, Camk2a, Camk2d, Camk2n1, Caml, Camsap2, Camta1, Camta2, Cand1,
Cand2, Cant1, Canx, Cap1, Cap2, Capg, Capn10, Capn2, Capn3, Capn7, Capns1, Caprin1, Caprin2, Capza2, Capzb, Card10, Card11, Card6, Carm1, Carmil2, Carmil3, Cars1, Casc3, Cask, Casp1,
Casp2, Casp3, Casp6, Casp7, Casp8, Casp8ap2, Casq2, Cast, Castor1, Casz1, Cat, Cavin2, Cbfa2t2, Cbfa2t3, Cbfb, Cbl, Cblb, Cbll1, Cbln1, Cbs, Cbx4, Cbx6, Cc2d1a, Cc2d1b, Ccar1,
Ccar2, Ccdc117, Ccdc127, Ccdc14, Ccdc141, Ccdc186, Ccdc25, Ccdc32, Ccdc47, Ccdc50, Ccdc66, Ccdc69, Ccdc71, Ccdc71l, Ccdc80, Ccdc85b, Ccdc88a, Ccdc90b, Ccdc93, Ccl1, Ccl4, Ccm2, Ccn1, Ccn2, Ccna2,
Ccnb2, Ccnc, Ccnd1, Ccnd2, Ccnd3, Ccndbp1, Ccne1, Ccne2, Ccng1, Ccng2, Ccnh, Ccnj, Ccnl1, Ccnl2, Ccnt1, Ccnt2, Ccny, Ccr2, Ccr4, Ccr5, Ccr7, Ccr8, Ccrl2, Ccser2, Cct2,
Cct3, Cct4, Cct5, Cct6a, Cct7, Cct8, Ccz1, Cd151, Cd163, Cd164, Cd180, Cd200r1, Cd226, Cd247, Cd24a, Cd27, Cd274, Cd28, Cd300lb, Cd300lg, Cd34, Cd37, Cd3d, Cd3e, Cd4,
Cd40lg, Cd44, Cd47, Cd48, Cd5, Cd52, Cd53, Cd63, Cd68, Cd69, Cd74, Cd79a, Cd81, Cd82, Cd83, Cd84, Cd93, Cd99l2, Cdan1, Cdc123, Cdc14a, Cdc16, Cdc20, Cdc23, Cdc25a,
Cdc27, Cdc37, Cdc40, Cdc42bpa, Cdc42ep2, Cdc42se1, Cdc42se2, Cdc50a, Cdc5l, Cdc6, Cdc73, Cdca3, Cdca5, Cdh2, Cdh8, Cdhr5, Cdip1, Cdk11b, Cdk12, Cdk13, Cdk14, Cdk16, Cdk17, Cdk18, Cdk19,
Cdk2, Cdk2ap2, Cdk4, Cdk5r2, Cdk5rap1, Cdk6, Cdkn1a, Cdkn1b, Cdkn2aip, Cdkn2c, Cds2, Cdt1, Cdyl, Cebpd, Cebpz, Cecr2, Celf2, Celsr1, Celsr3, Cemip2, Cenatac, Cend1, Cenpb, Cenpf, Cenpl,
Cenpp, Cenpq, Cenpv, Cenpw, Cenpx, Cep104, Cep120, Cep135, Cep162, Cep170, Cep170b, Cep192, Cep250, Cep295, Cep350, Cep55, Cep57, Cep68, Cep85, Cep85l, Cep97, Cerk, Cers2, Cers4, Cers5,
Cert1, Ces1c, Ces1e, Ces1g, Ces3a, Ces3b, Cfap20, Cfap300, Cfap36, Cfap418, Cfap68, Cfap97, Cfh, Cfhr4, Cfi, Cfl1, Cfl2, Cflar, Cgnl1, Chac1, Champ1, Chchd1, Chchd2, Chchd3, Chd2,
Chd3, Chd4, Chd6, Chd7, Chd8, Chd9, Chdh, Chek2, Chfr, Chgb, Chic2, Chid1, Chka, Chkb, Chl1, Chm, Chml, Chmp1b, Chmp1b2, Chmp2b, Chmp4b, Chmp7, Chp1, Chpf, Chrac1,
Chrm2, Chrm3, Chrm4, Chrnb2, Chst15, Chsy1, Chtf18, Chtf8, Chuk, Churc1, Ciapin1, Ciart, Cibar1, Cic, Cideb, Cinp, Cip2a, Cipc, Cisd2, Cish, Cit, Cited2, Ciz1, Ckap4, Ckap5,
Cklf, Ckm, Clasp1, Clasp2, Clcf1, Clcn1, Clcn3, Clcn4, Clcn6, Clcn7, Cldn1, Cldn10, Cldn12, Cldn2, Cldnd1, Clec14a, Clec16a, Clec1b, Clec2d, Clec4a1, Clec4f, Clic1, Clic4, Clic5, Clint1,
Clip1, Clip3, Clk1, Clk2, Clk4, Clmn, Cln3, Cln6, Cln8, Clp1, Clpp, Clptm1, Clptm1l, Clpx, Clspn, Clstn1, Cltb, Cltc, Clu, Cluh, Cmip, Cmpk1, Cmtm4, Cmtm6, Cmtr1,
Cmtr2, Cmya5, Cnbp, Cndp2, Cnih1, Cnksr2, Cnn2, Cnnm2, Cnnm3, Cnnm4, Cnot1, Cnot10, Cnot2, Cnot4, Cnot6, Cnot6l, Cnot7, Cnot9, Cnp, Cnppd1, Cnrip1, Cnst, Cntf, Cntn2, Cntnap1,
Cntnap4, Cntrl, Coa4, Coa5, Coa7, Coasy, Cobll1, Cog1, Cog2, Cog3, Cog4, Cog5, Cog6, Cog7, Coil, Col14a1, Col15a1, Col18a1, Col1a2, Col27a1, Col3a1, Col4a1, Col4a2, Col5a1, Col6a2,
Col6a3, Colgalt1, Colq, Commd1b, Commd7, Comt, Copa, Copb1, Copb2, Cope, Copg1, Copg2, Cops2, Cops3, Cops4, Cops5, Copz1, Copz2, Coq10a, Coq10b, Coq3, Coq4, Coq5, Coq6, Coq8a,
Coq8b, Coq9, Corin, Coro1a, Coro1b, Coro1c, Coro2a, Coro2b, Cotl1, Cox10, Cox14, Cox15, Cox20, Cox4i1, Cox5a, Cox5b, Cox5b-ps, Cox6b1, Cox7b, Cp, Cpb2, Cpd, Cpe, Cpeb2, Cpeb4,
Cplane1, Cpm, Cpn1, Cpn2, Cpne2, Cpne3, Cpped1, Cps1, Cpsf1, Cpsf2, Cpsf3, Cpsf6, Cpsf7, Cpt1a, Cpt1b, Cpt2, Cptp, Cr1l, Cradd, Cramp1, Crat, Crb3, Crbn, Creb1, Creb3l2,
Creb3l3, Creb5, Crebbp, Crebrf, Creg1, Creld2, Crem, Crhr2, Crim1, Crip2, Crk, Crkl, Crmp1, Crnkl1, Crot, Crp, Crtam, Crtap, Crtc2, Cry2, Crybg1, Crybg3, Cryzl1, Cs, Csad,
Csdc2, Csde1, Cse1l, Csf1, Csf2rb, Csf2rb2, Csk, Csnk1a1, Csnk1d, Csnk1g1, Csnk1g2, Csnk2a1, Csnk2a1-ps3, Csnk2a2, Csnk2b, Csrnp2, Csrp1, Cst3, Cstf1, Cstf2t, Ctbs, Ctdnep1, Ctdp1, Ctdsp2, Ctdspl2,
Cth, Cthrc1, Ctla4, Ctnna1, Ctnna3, Ctnnb1, Ctnnd1, Ctnnd2, Ctps1, Ctps2, Ctr9, Ctsb, Ctsc, Ctsd, Ctsf, Ctsh, Ctsl, Ctso, Ctss, Cttnbp2, Cul1, Cul2, Cul3, Cul4a, Cul4b,
Cul5, Cul9, Cux1, Cwf19l1, Cwf19l2, Cx3cl1, Cx3cr1, Cxadr, Cxcl1, Cxcl12, Cxcl16, Cxcr4, Cxcr5, Cxcr6, Cxxc5, Cyb561d1, Cyb5b, Cyb5r4, Cyb5rl, Cyfip2, Cyld, Cyp11a1, Cyp1a2, Cyp1b1, Cyp26a1,
Cyp27a1, Cyp2a5, Cyp2c29, Cyp2c37, Cyp2c67, Cyp2c70, Cyp2d10, Cyp2d26, Cyp2e1, Cyp2f2, Cyp2j5, Cyp2r1, Cyp3a11, Cyp3a25, Cyp46a1, Cyp4a10, Cyp4a31, Cyp4b1, Cyp4f13, Cyp4v3, Cyp51, Cyp7a1, Cyria, Cyrib, Cystm1,
Cyth1, Cyth2, Cyth3, Cyth4, Cytip, Cytl1, D030056L22Rik, D16Ertd472e, D17H6S53E, D430041D05Rik, D5Ertd579e, D630039A03Rik, Daam1, Dab1, Dab2, Dact3, Dag1, Dagla, Dalrd3, Dap, Dap3, Dapk1, Dapk3, Dars1, Daxx,
Dazap2, Dbf4, Dbp, Dbt, Dcaf1, Dcaf10, Dcaf11, Dcaf12, Dcaf15, Dcaf4, Dcaf5, Dcaf6, Dcaf7, Dcaf8, Dcbld1, Dcc, Dclk1, Dclre1b, Dclre1c, Dcn, Dcp1a, Dcp1b, Dcp2, Dcph1, Dcps,
Dctn1, Dctn2, Dctn4, Dctpp1, Dcun1d1, Dcun1d2, Dcun1d3, Dcun1d4, Dda1, Ddah1, Ddb1, Ddc, Ddhd1, Ddhd2, Ddi2, Ddit3, Ddit4, Ddn, Ddost, Ddx10, Ddx17, Ddx18, Ddx20, Ddx24, Ddx27,
Ddx28, Ddx39b, Ddx3x, Ddx3y, Ddx42, Ddx47, Ddx5, Ddx54, Ddx56, Ddx6, Deaf1, Decr1, Dedd, Def6, Degs1, Dek, Dele1, Dennd10, Dennd11, Dennd1a, Dennd1b, Dennd2c, Dennd4a, Dennd4b, Dennd4c,
Dennd5a, Dennd5b, Dennd6a, Dennd6b, Depp1, Deptor, Dera, Derl1, Derl2, Derpc, Des, Desi2, Dffa, Dgat1, Dgat2, Dgcr2, Dgcr8, Dgka, Dgkd, Dgke, Dgkq, Dgkz, Dglucy, Dhcr24, Dhcr7,
Dhdds, Dhdh, Dhfr, Dhrs1, Dhrs13, Dhrs7, Dhrs7l, Dhtkd1, Dhx15, Dhx30, Dhx32, Dhx34, Dhx35, Dhx36, Dhx37, Dhx40, Dhx57, Dhx9, Diablo, Diaph1, Diaph2, Diaph3, Dido1, Dio1, Dio2,
Dip2a, Dip2b, Dip2c, Dipk1a, Dipk2a, Dis3, Dis3l, Dis3l2, Dkc1, Dlat, Dlc1, Dld, Dlgap1, Dlgap5, Dlst, Dmac2l, Dmap1, Dmd, Dmgdh, Dmpk, Dmtf1, Dmwd, Dmxl1, Dmxl2, Dna2,
Dnaaf9, Dnah8, Dnai1, Dnaja1, Dnaja2, Dnaja4, Dnajb1, Dnajb11, Dnajb12, Dnajb14, Dnajb2, Dnajb5, Dnajb9, Dnajc1, Dnajc10, Dnajc11, Dnajc13, Dnajc14, Dnajc16, Dnajc18, Dnajc2, Dnajc27, Dnajc28, Dnajc3, Dnajc30,
Dnajc5, Dnajc7, Dnlz, Dnm1, Dnm1l, Dnm2, Dnmbp, Dnmt1, Dnmt3a, Dnpep, Dntt, Dock10, Dock11, Dock2, Dock3, Dock4, Dock7, Dock8, Dock9, Dok2, Dok4, Dolk, Dolpp1, Dop1a, Dop1b,
Dot1l, Dpf2, Dpm2, Dpp10, Dpp4, Dpp8, Dpp9, Dpy19l1, Dpy19l4, Dpyd, Dpys, Dpysl2, Dpysl3, Dpysl4, Dpysl5, Dr1, Dram2, Drg1, Dse, Dsel, Dsg2, Dsn1, Dsp, Dst, Dstn,
Dtd2, Dtl, Dtna, Dtx2, Dtx3, Dtx3l, Dtx4, Dusp1, Dusp10, Dusp11, Dusp16, Dusp18, Dusp2, Dusp22, Dusp3, Dusp4, Dusp5, Dusp6, Dusp8, Dvl2, Dvl3, Dync1h1, Dync1i2, Dync1li2, Dync2h1,
Dynll1, Dynll2, Dynlrb1, Dynlt3, Dyrk1a, Dyrk1b, Dyrk2, Dzip1, Dzip3, E130308A19Rik, E2f3, E2f7, E2f8, Eaf1, Eapp, Ebag9, Ecd, Ece1, Ech1, Echdc1, Echdc3, Echs1, Eci2, Ecm1, Ecpas,
Ect2, Edc3, Edc4, Edem1, Edem2, Edem3, Edrf1, Eea1, Eed, Eef1a1, Eef1a2, Eef1akmt2, Eef1e1, Eef2, Eef2k, Efcab14, Efna1, Efna5, Efr3a, Efr3b, Eftud2, Egfl7, Egfr, Egln2, Egln3,
Egr1, Egr2, Egr3, Ehbp1, Ehbp1l1, Ehd2, Ehd3, Ehd4, Ehhadh, Ehmt1, Ehmt2, Ei24, Eid1, Eif1a, Eif1ax, Eif1b, Eif2a, Eif2ak1, Eif2ak3, Eif2ak4, Eif2b2, Eif2b4, Eif2b5, Eif2s2, Eif2s3y,
Eif3a, Eif3b, Eif3c, Eif3d, Eif3e, Eif3f, Eif3i, Eif3l, Eif3m, Eif4a1, Eif4a2, Eif4a3, Eif4b, Eif4e2, Eif4e3, Eif4ebp1, Eif4ebp2, Eif4enif1, Eif4g1, Eif4g2, Eif4g3, Eif4h, Eif5, Eif5b, Eif6,
Eipr1, Elac1, Elavl1, Elf1, Elf2, Elf4, Elk3, Elk4, Ell2, Elmo1, Elmo2, Eln, Eloa, Eloc, Elovl1, Elovl2, Elovl3, Elovl5, Elp1, Elp2, Elp3, Elp4, Elp6, Emc1, Emc10,
Emc4, Emc6, Emc7, Emc9, Emg1, Eml4, Eml5, Eml6, Emp2, Emsy, Enah, Enc1, Endod1, Endog, Eng, Eno3, Enox2, Enpp1, Enpp2, Enpp3, Enpp5, Entpd5, Entpd7, Entpd8, Entrep1,
Eogt, Eomes, Ep300, Ep400, Epas1, Epb41, Epb41l1, Epb41l2, Epb41l3, Epb41l4b, Epb41l5, Epc1, Epc2, Epdr1, Epha2, Epha4, Epha7, Ephb1, Ephb2, Ephx1, Ephx2, Epm2aip1, Epn1, Eppk1, Eprs1,
Eps15, Eps15l1, Erap1, Erbb3, Erbb4, Erbin, Erc1, Ercc1, Ercc2, Ercc3, Ercc8, Erg, Erg28, Ergic2, Ergic3, Eri1, Eri3, Erlec1, Erlin1, Erlin2, Ermp1, Ern1, Ero1a, Erp29, Errfi1,
Esam, Esco1, Esco2, Esd, Esf1, Esrp2, Esrrg, Esyt1, Esyt2, Etaa1, Etf1, Etfa, Etfb, Etfbl, Etfdh, Etfrf1, Ethe1, Etl4, Etnk1, Etnk2, Etnppl, Ets1, Ets2, Etv3, Etv5,
Etv6, Eva1a, Eva1b, Evi2, Evi2a, Evi5, Evl, Evpl, Ewsr1, Exo1, Exoc1, Exoc2, Exoc3l, Exoc4, Exoc5, Exoc6, Exoc6b, Exog, Exosc10, Exosc2, Exosc4, Exph5, Ext2, Ezh1, Ezh2,
Ezr, F10, F11r, F12, F13b, F2, F2r, F5, F8, F9, Faah, Fabp1, Fads1, Fads2, Fads3, Faf1, Fah, Fam110b, Fam117b, Fam120a, Fam120c, Fam124a, Fam131a, Fam135a, Fam135b,
Fam161a, Fam168a, Fam168b, Fam169b, Fam171a1, Fam171b, Fam174a, Fam193a, Fam199x, Fam20a, Fam20b, Fam219a, Fam222b, Fam234a, Fam32a, Fam3c, Fam43a, Fam53b, Fam53c, Fam76a, Fam76b, Fam78a, Fam81a, Fam89b, Fam91a1,
Fam98a, Fanca, Fancb, Fancd2, Fance, Fancf, Far1, Far2, Farp1, Farp2, Farsb, Fasl, Fasn, Fastk, Fastkd1, Fastkd2, Fastkd3, Fastkd5, Fat1, Fat2, Fat3, Fat4, Fbh1, Fbn1, Fbp1,
Fbrsl1, Fbxl12, Fbxl14, Fbxl18, Fbxl2, Fbxl20, Fbxl3, Fbxl5, Fbxo10, Fbxo11, Fbxo21, Fbxo22, Fbxo28, Fbxo3, Fbxo32, Fbxo33, Fbxo38, Fbxo40, Fbxo42, Fbxo45, Fbxo5, Fbxo6, Fbxo8, Fbxw11, Fbxw17,
Fbxw2, Fbxw7, Fbxw8, Fcer2a, Fcf1, Fcgrt, Fcho2, Fchsd2, Fcna, Fcsk, Fech, Fem1a, Fem1b, Fem1c, Fen1, Fermt2, Fermt3, Ferry3, Fes, Fetub, Fez2, Fezf2, Fga, Fgb, Fgd2,
Fgd4, Fgd6, Fgf1, Fgf13, Fgf2, Fgfbp1, Fgfr3, Fgfr4, Fgfrl1, Fgg, Fh1, Fhip1a, Fhip2a, Fhip2b, Fhl1, Fhl3, Fhod3, Ficd, Fign, Fignl1, Fignl2, Filip1l, Fis1, Fitm1, Fitm2,
Fiz1, Fkbp15, Fkbp1a, Fkbp1b, Fkbp3, Fkbp4, Fkbp5, Fkbp8, Fktn, Flad1, Flcn, Fli1, Flii, Flna, Flnb, Flnc, Flrt2, Flrt3, Flt1, Flt4, Flywch1, Fmc1, Fmn1, Fmnl1, Fmo1,
Fmo2, Fmo4, Fmo5, Fmr1, Fn1, Fnbp1, Fnbp1l, Fnbp4, Fndc1, Fndc3a, Fndc3b, Fnip1, Fnip2, Fntb, Focad, Folr2, Fosl1, Fosl2, Foxa2, Foxa3, Foxj2, Foxj3, Foxk1, Foxk2, Foxm1,
Foxn2, Foxn3, Foxo1, Foxo3, Foxp1, Foxp2, Foxq1, Fpgs, Fras1, Frem2, Frg1, Frmd4a, Frmd4b, Frmd5, Frmd6, Frmd8, Frrs1, Frs2, Fry, Fryl, Fsbp, Fsd1l, Fsd2, Fstl1, Ftcd,
Fto, Ftsj1, Fubp1, Fubp3, Fuca2, Fundc1, Fundc2, Furin, Fus, Fut9, Fxr1, Fxr2, Fxyd5, Fyco1, Fyn, Fyttd1, Fzd3, Fzd4, Fzd5, Fzd7, Fzd8, G2e3, G3bp1, G3bp2, G6pc1,
G6pdx, Gabarap, Gabarapl1, Gabbr1, Gabbr2, Gabpa, Gabpb1, Gabpb2, Gabra6, Gabrb3, Gabrg2, Gabrr2, Gadd45a, Gadd45gip1, Gak, Galc, Galk1, Galk2, Galm, Galns, Galnt1, Galnt17, Galnt2, Galnt3, Galnt4,
Galnt6, Gan, Gapvd1, Garem1, Garre1, Gars1, Gas1, Gas7, Gask1a, Gata1, Gata3, Gata4, Gata6, Gatad2a, Gatad2b, Gatd1, Gba1, Gba2, Gbe1, Gbf1, Gbp2, Gbp3, Gbp4, Gbp5, Gbp7,
Gcat, Gcc2, Gcdh, Gckr, Gclc, Gclm, Gcn1, Gdap2, Gde1, Gdf11, Gdi1, Gdi2, Gdpd5, Gdpgp1, Gemin5, Gen1, Get1, Get3, Get4, Gfap, Gfm1, Gfm2, Gfod1, Gfpt1, Gfra1,
Gfus, Gga2, Gga3, Ggn, Ggnbp2, Ggps1, Ggt7, Ggta1, Ghitm, Ghr, Gigyf1, Gigyf2, Gimap6, Gimap7, Gimap8, Gimap9, Ginm1, Git1, Git2, Gja1, Gja4, Gk, Gla, Glb1, Glcci1,
Glce, Gldc, Gle1, Glg1, Glipr2, Glmn, Glmp, Glod4, Glrb, Glrx, Glrx2, Glrx5, Gls, Gls2, Glt8d1, Gltp, Glud1, Glul, Glyctk, Glyr1, Gm20422, Gm20441, Gm20547, Gm20696, Gm20716,
Gm21969, Gm21981, Gm21988, Gm27029, Gm28042, Gm28043, Gm28557, Gm28635, Gm2a, Gm35315, Gm38431, Gm42715, Gm43064, Gm44502, Gm45062, Gm49339, Gm49368, Gm49369, Gm49380, Gm49387, Gm49510, Gm49776, Gm50253, Gm50387, Gm8369,
Gmcl1, Gmeb2, Gmfb, Gmip, Gmnn, Gmppa, Gmppb, Gmpr, Gna11, Gna12, Gna13, Gnai2, Gnai3, Gnaq, Gnas, Gnb1, Gnb2, Gng2, Gng5c, Gnl1, Gnl3, Gnl3l, Gnmt, Gnpat, Gnpda1,
Gnptab, Gns, Golga1, Golga2, Golga3, Golga4, Golga5, Golgb1, Golim4, Golph3, Golph3l, Golt1b, Gon4l, Gon7, Gorab, Gorasp1, Gorasp2, Gosr1, Gosr2, Got1, Got2, Gpaa1, Gpalpp1, Gpam, Gpank1,
Gpat2, Gpat4, Gpatch2, Gpatch3, Gpatch8, Gpc1, Gpcpd1, Gpd1l, Gpd2, Gphn, Gpi1, Gpkow, Gpld1, Gpm6a, Gpm6b, Gpn2, Gpnmb, Gpr108, Gpr132, Gpr137, Gpr137b, Gpr146, Gpr157, Gpr158, Gpr171,
Gpr174, Gpr183, Gpr34, Gpr35, Gpr68, Gpr85, Gprasp1, Gprc5b, Gprc5c, Gps2, Gpsm2, Gpt, Gpt2, Gpx1, Gpx3, Gramd1a, Gramd1b, Gramd2b, Gramd4, Grap2, Grb10, Grb14, Grb7, Greb1l, Grem2,
Gria2, Gria3, Grik2, Grin2b, Grina, Grk2, Grm1, Grm3, Grn, Grpel1, Grpel2, Grsf1, Grtp1, Gsap, Gse1, Gsk3a, Gsk3b, Gsn, Gss, Gsta3, Gsta4, Gstm1, Gstm5, Gstm7, Gstp1,
Gstp3, Gstt1, Gstt2, Gstt3, Gstz1, Gtf2a1, Gtf2a2, Gtf2b, Gtf2i, Gtf3a, Gtf3c1, Gtf3c2, Gtf3c3, Gtf3c4, Gtpbp1, Gtpbp2, Gtpbp8, Gtse1, Gucd1, Gucy1a1, Guf1, Gulo, Gusb, Gvin2, Gxylt1,
Gyg1, Gzf1, Gzma, H13, H1f0, H1f2, H1f5, H2-Ab1, H2-DMa, H2-K1, H2-Ob, H2ac25, H2ac8, H2ax, H2az1, H2az2, H2bc11, H2bc18, H2bc3, H3c1, H3c11, H3c2, H6pd, Habp2, Habp4,
Hacd3, Hacl2, Hadh, Hadhb, Hagh, Hal, Hand2, Hao1, Hapln1, Hapstr1, Harbi1, Haspin, Hat1, Haus6, Hba-a1, Hbegf, Hbp1, Hc, Hccs, Hcfc2, Hcn1, Hdac3, Hdac4, Hdac5, Hdac7,
Hdc, Hdgf, Hdhd2, Hdlbp, Heatr1, Heatr3, Heatr5a, Heatr5b, Heca, Hectd1, Hectd2, Hectd4, Heg1, Helb, Hells, Helz, Helz2, Herc1, Herc2, Herc3, Herc4, Herpud1, Herpud2, Hexa, Hgfac,
Hgs, Hibadh, Hibch, Hic1, Hic2, Hid1, Hif1a, Hif3a, Hilpda, Hinfp, Hint1, Hip1, Hip1r, Hipk1, Hipk2, Hipk3, Hira, Hivep1, Hivep2, Hivep3, Hjurp, Hk1, Hk2, Hltf, Hmbox1,
Hmbs, Hmcn1, Hmg20b, Hmga1, Hmga1b, Hmgcl, Hmgcr, Hmgcs1, Hmgcs2, Hmgxb3, Hmgxb4, Hmmr, Hmox1, Hmox2, Hnf1a, Hnf4a, Hnrnpa0, Hnrnpa2b1, Hnrnpc, Hnrnpd, Hnrnpdl, Hnrnph3, Hnrnpk, Hnrnpl, Hnrnpll,
Hnrnpm, Hnrnpr, Hnrnpu, Hnrnpul1, Hnrnpul2, Homer1, Homer2, Hook1, Hp1bp3, Hpd, Hpf1, Hpgds, Hpn, Hprt1, Hps3, Hpx, Hrc, Hrg, Hrh3, Hs1bp3, Hs2st1, Hs3st3b1, Hs6st1, Hsbp1, Hsd11b1,
Hsd17b10, Hsd17b12, Hsd17b4, Hsd17b7, Hsd3b2, Hsd3b3, Hsd3b7, Hsdl1, Hsdl2, Hsf2, Hsh2d, Hsp90ab1, Hsp90b1, Hspa14, Hspa2, Hspa4, Hspa4l, Hspa5, Hspa9, Hspb1, Hspb7, Hspb8, Hspg2, Hsph1, Htr2c,
Htra2, Htt, Huwe1, Hyal1, Hyal6, Hycc1, Hycc2, Hykk, Hyls1, Hyou1, Iah1, Iars1, Iars2, Iba57, Ibtk, Ica1, Icam1, Icam4, Ice1, Ice2, Icmt, Icos, Id2, Id3, Ide,
Idh1, Idh2, Idh3a, Idh3b, Idh3g, Idnk, Ids, Idua, Ier2, Ier3, Ifi203, Ifi207, Ifi27, Ifi27l2a, Ifi35, Ifi47, Ifih1, Ifit2, Ifnar1, Ifng, Ifngr2, Ifrd1, Ift25, Ift56, Iftap,
Igdcc3, Igdcc4, Igf1, Igf1r, Igf2bp3, Igf2r, Igfals, Igfbp4, Ighmbp2, Igsf11, Igsf6, Igtp, Ik, Ikbke, Ikbkg, Ikzf1, Ikzf3, Ikzf4, Il10, Il10rb, Il12rb2, Il13, Il13ra1, Il15ra, Il17rd,
Il18bp, Il18rap, Il1a, Il1r2, Il1rap, Il1rn, Il21, Il21r, Il22ra1, Il24, Il2ra, Il2rb, Il2rg, Il33, Il4ra, Il6ra, Il6st, Il7r, Ilk, Ilrun, Immt, Imp4, Impa1, Impa2, Impdh1,
Impdh2, Incenp, Inf2, Ing4, Ing5, Inhca, Inip, Inka1, Inka2, Ino80, Ino80c, Ino80d, Ino80e, Inpp1, Inpp4a, Inpp4b, Inpp5a, Inpp5b, Inpp5f, Inpp5k, Inppl1, Insig1, Insr, Ints1, Ints11,
Ints12, Ints2, Ints3, Ints4, Ints5, Ints6, Ints6l, Ints7, Ints8, Invs, Ip6k1, Ip6k2, Ipmk, Ipo11, Ipo13, Ipo4, Ipo7, Ipo9, Ippk, Iqcb1, Iqgap1, Iqgap2, Iqsec1, Iqsec2, Irag2,
Irak1, Irak2, Irak3, Irak4, Ireb2, Irf1, Irf2, Irf2bp2, Irf2bpl, Irf4, Irf6, Irf7, Irf8, Irf9, Irs1, Irs2, Isg20l2, Islr, Isoc2a, Ist1, Isyna1, Itch, Itga1, Itga4, Itga5,
Itga6, Itga7, Itgal, Itgb1, Itgb2, Itgb7, Itgb8, Itih1, Itih2, Itih3, Itih4, Itih5, Itk, Itm2a, Itm2b, Itpkb, Itpr1, Itpr2, Itpr3, Itprid2, Itpripl2, Itsn1, Itsn2, Ivd, Ivns1abp,
Iws1, Iyd, Jade3, Jag1, Jag2, Jagn1, Jak1, Jak2, Jak3, Jakmip1, Jam2, Jarid2, Jcad, Jmjd1c, Jmjd6, Jmjd7, Jmjd8, Jmy, Jph1, Jpt1, Jpt2, Jrkl, Jtb, Jun, Junb,
Jund, Jup, Kalrn, Kank2, Kank3, Kansl1, Kansl1l, Kansl3, Kantr, Kars1, Kat14, Kat2a, Kat2b, Kat5, Kat6a, Kat6b, Kat7, Katnbl1, Kbtbd11, Kbtbd12, Kbtbd2, Kbtbd4, Kbtbd6, Kbtbd8, Kcnab2,
Kcnb1, Kcnb2, Kcnc1, Kcnc4, Kcnd3, Kcnh1, Kcnip2, Kcnj10, Kcnj2, Kcnk3, Kcnk5, Kcnk6, Kcnk9, Kcnn4, Kcnq1, Kcnq2, Kcnq3, Kcnq5, Kcnt2, Kctd1, Kctd10, Kctd12, Kctd12b, Kctd16, Kctd21,
Kctd3, Kctd9, Kdelr1, Kdelr2, Kdm1a, Kdm1b, Kdm2a, Kdm2b, Kdm3a, Kdm3b, Kdm4a, Kdm4b, Kdm5a, Kdm5b, Kdm5c, Kdm6a, Kdm6b, Kdm7a, Kdr, Kdsr, Keap1, Keg1, Khdrbs1, Khk, Khnyn,
Khsrp, Kidins220, Kif11, Kif13a, Kif13b, Kif14, Kif16b, Kif1b, Kif1c, Kif20b, Kif21a, Kif21b, Kif22, Kif23, Kif24, Kif2a, Kif3a, Kif3b, Kif3c, Kif5b, Kif5c, Kifap3, Kifbp, Klc1, Klc4,
Klf10, Klf11, Klf13, Klf15, Klf3, Klf4, Klf6, Klf7, Klf8, Klf9, Klhdc1, Klhdc10, Klhdc2, Klhdc3, Klhdc8a, Klhl11, Klhl14, Klhl15, Klhl2, Klhl20, Klhl21, Klhl23, Klhl24, Klhl25, Klhl26,
Klhl28, Klhl3, Klhl30, Klhl38, Klhl40, Klhl41, Klhl42, Klhl6, Klhl8, Klhl9, Klkb1, Kmo, Kmt2a, Kmt2b, Kmt2c, Kmt2d, Kmt2e, Kmt5a, Kmt5b, Kmt5c, Kng1, Knl1, Knstrn, Kntc1, Kpna1,
Kpna3, Kpna4, Kpna6, Kpnb1, Krcc1, Kremen2, Kri1, Krit1, Krt222, Krt7, Krtcap2, Ksr1, Kti12, Ktn1, Kxd1, Kyat3, L1cam, L2hgdh, L3mbtl3, Lactb, Lair1, Lama1, Lamb1, Lamb2, Lamc1,
Lamc2, Lamp1, Lamp2, Lap3, Laptm4a, Laptm4b, Laptm5, Larp4, Larp4b, Lars1, Lars2, Las1l, Lasp1, Lats1, Lax1, Lbh, Lbp, Lbr, Lcat, Lck, Lclat1, Lcmt1, Lcor, Lcorl, Lcp1,
Lcp2, Ldaf1, Ldah, Ldb1, Ldb2, Ldb3, Ldha, Ldlr, Ldlrap1, Lemd3, Leng8, Leprotl1, Letm1, Letmd1, Lfng, Lgals1, Lgals3bp, Lgals8, Lgals9, Lgmn, Lgr4, Lhfpl2, Lhx2, Lhx6, Lif,
Lifr, Lig1, Lilrb4b, Limd2, Limk2, Lims1, Lin37, Lin54, Lin7c, Lingo1, Lingo3, Lins1, Lipa, Lipe, Lipt2, Llgl1, Llgl2, Lman2, Lman2l, Lmbrd1, Lmbrd2, Lmf2, Lmln, Lmna, Lmnb1,
Lmnb2, Lmo2, Lmo7, Lmod2, Lmtk2, Lnpep, Lnpk, Lonp1, Lonp2, Lonrf1, Lonrf3, Loxl3, Lpcat1, Lpcat3, Lpgat1, Lpin1, Lpin2, Lpl, Lpp, Lpxn, Lratd1, Lratd2, Lrba, Lrch1, Lrch3,
Lrch4, Lrfn5, Lrg1, Lrig1, Lrig2, Lrig3, Lrp1, Lrp10, Lrp12, Lrp5, Lrp6, Lrpprc, Lrrc14, Lrrc14b, Lrrc2, Lrrc32, Lrrc41, Lrrc42, Lrrc4c, Lrrc57, Lrrc58, Lrrc59, Lrrc7, Lrrc8a, Lrrc8c,
Lrrc8d, Lrrcc1, Lrrfip1, Lrrn1, Lrrn3, Lrrtm3, Lrrtm4, Lrtm1, Lrwd1, Lsg1, Lsm12, Lsm14a, Lsm14b, Lsm2, Lss, Lta, Lta4h, Ltb, Ltbp4, Ltn1, Luc7l2, Luc7l3, Lurap1l, Luzp1, Ly6a,
Ly6d, Ly75, Lyn, Lynx1, Lypla1, Lypla2, Lyrm1, Lyrm7, Lysmd3, Lysmd4, Lyst, Lztfl1, Lztr1, Lzts2, Lzts3, M6pr, Macf1, Macir, Macroh2a1, Mad1l1, Mad2l1, Madd, Maea, Maf, Maff,
Mafg, Mag, Maged1, Magi3, Maip1, Mal2, Malsu1, Malt1, Maml1, Maml2, Maml3, Man1a, Man1a2, Man1c1, Man2a2, Man2b1, Man2c1, Manea, Maneal, Maob, Map1a, Map1lc3b, Map2, Map2k2, Map2k3,
Map2k4, Map2k6, Map3k1, Map3k12, Map3k13, Map3k14, Map3k2, Map3k21, Map3k3, Map3k4, Map3k5, Map3k7, Map3k8, Map3k9, Map4, Map4k1, Map4k2, Map4k3, Map4k4, Map4k5, Map6, Map7, Map7d1, Map9, Mapk1,
Mapk14, Mapk1ip1l, Mapk3, Mapk6, Mapk7, Mapk8, Mapk8ip3, Mapkap1, Mapkapk3, Mapre1, Mapre2, Mapre3, Mapt, Marchf5, Marchf6, Marchf7, Marchf8, Marchf9, Marcks, Marcksl1, Marf1, Mark2, Mark3, Mark4, Mars2,
Marveld2, Maskbp3, Masp1, Masp2, Mast2, Mast3, Mast4, Mastl, Mat1a, Mat2a, Mat2b, Matcap1, Matr3, Mau2, Mavs, Max, Maz, Mbd1, Mbd4, Mbd5, Mbd6, Mbnl1, Mbnl2, Mboat2, Mbp,
Mbtd1, Mcat, Mcc, Mccc1, Mccc2, Mcee, Mcf2l, Mcfd2, Mcl1, Mcm10, Mcm2, Mcm3, Mcm3ap, Mcm4, Mcm5, Mcm6, Mcmbp, Mcoln1, Mcph1, Mcrip2, Mctp1, Mcub, Mdc1, Mdfic, Mdh1,
Mdh2, Mdm2, Mdm4, Mdn1, Me1, Me2, Mecp2, Med1, Med10, Med12, Med12l, Med13, Med13l, Med14, Med15, Med16, Med20, Med23, Med25, Med26, Med28, Med29, Med7, Med8, Med9,
Mef2a, Mef2c, Mef2d, Megf9, Meis2, Meis3, Melk, Memo1, Men1, Mepce, Mest, Met, Metap1, Metap1d, Metap2, Mettl1, Mettl14, Mettl16, Mettl25, Mettl3, Mettl6, Mettl9, Mex3a, Mex3c, Mex3d,
Mfap3, Mfap3l, Mff, Mfge8, Mfhas1, Mfn1, Mfn2, Mfsd11, Mfsd6, Mfsd8, Mga, Mgam, Mgarp, Mgat2, Mgat4a, Mgat5, Mgll, Mgrn1, Mgst1, Mia2, Mia3, Mib1, Mical1, Mical2, Mical3,
Micos13, Micu1, Micu2, Micu3, Mid1ip1, Mideas, Midn, Mief1, Mier1, Mier2, Mier3, Mif4gd, Miga1, Miga2, Milr1, Mims1, Mindy2, Mindy3, Mink1, Minpp1, Mipep, Mis18a, Mitf, Mki67, Mkln1,
Mkrn1, Mlec, Mlh3, Mllt1, Mllt10, Mllt3, Mllt6, Mlxip, Mlxipl, Mlycd, Mmd, Mmgt1, Mmp14, Mmp15, Mmp19, Mmp24os1, Mmrn2, Mms19, Mms22l, Mmut, Mn1, Mnt, Mob1a, Mob1b, Mob3a,
Mob3b, Mob3c, Mob4, Mobp, Mocos, Mocs1, Mogs, Mon1b, Mon2, Morc3, Morf4l2, Mosmo, Mospd2, Mospd3, Mov10, Mpdu1, Mpdz, Mpeg1, Mphosph9, Mpi, Mpp1, Mprip, Mpv17, Mpzl2, Mr1,
Mrc1, Mrfap1, Mrgbp, Mroh1, Mroh8, Mrpl1, Mrpl10, Mrpl13, Mrpl17, Mrpl19, Mrpl20, Mrpl28, Mrpl3, Mrpl32, Mrpl34, Mrpl35, Mrpl37, Mrpl38, Mrpl4, Mrpl40, Mrpl44, Mrpl46, Mrpl47, Mrpl49, Mrpl50,
Mrpl58, Mrps16, Mrps2, Mrps23, Mrps24, Mrps35, Mrps5, Mrps9, Mrtfa, Mrtfb, Mrto4, Ms4a14, Ms4a4b, Ms4a6b, Ms4a6d, Msantd4, Msh6, Msi2, Msl1, Msl2, Msmo1, Msn, Msr1, Msrb1, Msrb3,
Mst1, mt-Cytb, mt-Nd1, mt-Nd4, Mt2, Mta1, Mta2, Mta3, Mtap, Mtarc1, Mtarc2, Mtch1, Mtcl1, Mtcl2, Mtdh, Mterf1a, Mterf2, Mterf4, Mtf1, Mtf2, Mtfp1, Mtg1, Mthfd1, Mthfr, Mthfsd,
Mthfsl, Mtif3, Mtmr1, Mtmr10, Mtmr12, Mtmr3, Mtmr4, Mtmr7, Mto1, Mtor, Mtpap, Mtpn, Mtr, Mtrex, Mtss1, Mttp, Mtus1, Mtus2, Mtx2, Muc2, Mug1, Mup11, Mup17, Mup3, Mup4
